congenital muscular dystrophy-dystroglycanopathy type A12
Mus musculus, Alliance of Genome Resources disease annotations

A congenital muscular dystrophy-dystroglycanopathy type A that has material basis in homozygous or compound heterozygous mutation in POMK on 8p11.21.

Identifier: DOID:0111235
Synonyms: congenital muscular dystrophy-dystroglycanopathy with brain and eye anomalies type A12; MDDGA12; muscular dystrophy-dystroglycanopathy (congenital with brain and eye anomalies), type A, 12; Walker-Warburg syndrome or muscle-eye-brain disease, POMK-related
Parent terms: is a congenital muscular dystrophy-dystroglycanopathy type A
Evidence codes: IEA electronic annotation

Associated genes (1):
- Pomk (protein-O-mannose kinase): implicated via orthology, IEA based on POMK (Hsa)
